Organism: Danio rerio
Source: Gene Ontology annotations
Aspect: biological process
Evidence codes: IBA biological aspect of ancestor; ISS sequence or structural similarity

Genes annotated directly (4):
- batf (basic leucine zipper ATF-like transcription factor): involved in, ISS
- rnf168 (ring finger protein 168): involved in, ISS
- rnf8 (ring finger protein 8, E3 ubiquitin protein ligase): involved in, ISS
- sanbr (SANT and BTB domain regulator of CSR): involved in, IBA

GO term: isotype switching
The switching of activated B cells from IgM biosynthesis to biosynthesis of other isotypes of immunoglobulin, accomplished through a recombination process involving an intrachromosomal deletion involving switch regions that reside 5' of each constant region gene segment in the immunoglobulin heavy chain locus.
Identifier: GO:0045190
Synonyms: class switch recombination; class switching; isotype switch recombination
Parent terms: is a somatic recombination of immunoglobulin genes involved in immune response; is a B cell activation involved in immune response
